Gene list: CA46
Species: Homo sapiens
Database: Harmonizome dataset Klijn et al., Nat. Biotechnol., 2015 Cell Line Gene Expression Profiles
Set type: cell line
Association: gene-cell line associations by differential expression of gene across cell lines
Measurement: gene expression by RNA-seq

High expression (1639):
SRRD, RNASEH2B, DDX11-AS1, PRDM10, TMEM243, ADAM32, PDCD4-AS1, AOX2P, LOC100507501, MIR106B, SNHG3, MIR93, PVRIG, PRDM15, RSBN1L, SDHAF3, SNHG21, RMI2, MZT1, BACH2, PRKAR2B, KDM1B, SNHG4, EPCIP-AS1, MND1,
NUP88, ATP6V1G2, PIBF1, TGDS, MIR1279, ARL14EP, FBXO25, TBC1D1, BLOC1S5, LOC100505932, LBR, TIPRL, USP7, SLC25A40, DBF4, ZNF101, HMGB1, GLIDR, CNOT6L, LOC100506302, MYO1H, CCDC122, OIP5-AS1, DIS3, PMS2P1,
C8orf44, PMPCB, SNHG19, KYAT1, GCSAM, DMTF1, HPS4, ACBD7, PLCL2, TIFA, LOC100507599, NDC1, RRN3P3, DLEU1, LHPP, DCK, ALDH5A1, ATF7, ELF1, LYRM7, RFXAP, GGA2, RAD17, POM121C, PPFIBP2,
GON7, DLEU2, LAMTOR4, HASPIN, ACSF3, SMIM8, ZCCHC7, KASH5, ZNF107, CTCF, FBXL3, GNG7, SNORA53, DCAF17, THOC3, SLC35E3, LINC03124, ABHD17B, VAMP4, CCDC171, RBM26, BORA, MSH6, NUDCD2, CKS1B,
MCM7, TMEM131L, CENPH, CPNE2, ZNF680, RAG2, PPP1R2B, GPLD1, MRPS14, ACADM, HAUS8, MIR573, BLOC1S6, LOC100506746, RAD51, DNAJC3-DT, GPR180, TAPT1, C10orf143, MGC16142, GAB1, LOC400099, NFYB, CAMK2D, CDCA7,
SSBP2, MIR423, TFIP11, FMC1, E2F5, TRANK1, C2orf68, NPIPB5, GOT2, FAM241A, MDH2, GINS2, GTPBP10, PMS2P2, SNORA66, LOC100506379, THAP2, MBTD1, ZEB1-AS1, EDRF1, LOC100652999, SMAD1, ATP8A1, ETS1, SGPP1,
TMEM38A, RNF144B, PI4K2B, CBX3P2, PPP1CC, FOXO1, EPM2A, BCKDHB, SAMD13, PMF1, CYB5R4, GABPA, SNRNP48, LEKR1, CCNB1IP1, MIR25, MIR621, GNA13, RCBTB1, SNORA10, LINC00938, OBI1, EIF3CL, COP1, VRK1,
SNORD118, BCL7A, TCF3, CBLL1, EHMT1, DARS1, ZNF273, SNORA27, LOC100506551, MCPH1, POLR1D, PDS5B, DMC1, EEF1E1-BLOC1S5, RMND5A, MIR3198-2, RAN, THAP9, ADPRM, FAM133B, LOC100505951, ZRANB3, UBE2G1, YEATS4, TOP2B,
LOC100506713, WDSUB1, LOC100508329, MIR548D1, DMAC2L, IL10RB-DT, SPDYE3, MIR3153, SNORA41, PLEKHA2, TRIM52-AS1, TRAF3IP2-AS1, MIR548AA1, PLA2G15, HADH, RPSAP9, NAP1L1, RABGAP1L, PEX5, DDX39A, KLF12, CDK13, TSGA13, SNORD103A, MTRF1,
SDHAF4, LOC100507634, MIR4658, KANSL1L, MARF1, PEX1, LOC643770, MSH3, TAPT1-AS1, VWA8, SHOC2, TADA1, EDEM1, EAF2, MYCBP2, SNORD42B, PTPN18, APLF, LSM10, PPIL3, MSL2, INPP5B, FAM167A, ZNF439, NUB1,
GTF2IRD2P1, CCDC112, ELL3, ZNF718, RUMY4, MLH1, RTN4IP1, LOC285074, CARF, EBLN3P, MRPL42, CCDC28A, SNORD102, TAF5, MDS2, ZNF277, MIR4258, LEMD3, ASB13, C10orf95-AS1, ALPK1, PPP3CC, CLHC1, VDAC1, PMF1-BGLAP,
SMG1P1, SNORD6, LYPLA1, DEPDC4, RAG1, UBXN11, LINC01003, SETDB2, IQCB1, TAS1R3, RASAL1, KDM8, AMZ2P1, MGA, ZNF563, SNX2, CPSF6, LOC100506753, MIR600, RPS11, C12orf76, GNB5, CYFIP2, RPL21, SMIM45,
AMN, TERF2, LINC01134, CD72, MIR186, WDR76, RPSA2, PLEKHA8P1, PPAT, RAPGEF1, ZNF22, LSM11, PPP2R3C, PELI1, C1orf220, SNORA48, MIR1244-1, CIPC, IARS1, CGGBP1, GRPEL2, CD22, RC3H1, ATXN3, ABHD18,
ANP32B, TMEM225B, RBM48, MIRLET7D, NIPA2, LOC645405, ZBTB14, CDKL1, BTBD8, TFDP2, DYM, SYNC, SMARCB1, LOC554249, SNORD38A, NEIL3, DGKD, E2F2, CEP19, MIS18BP1, PPM1K, MRPL48, MICU2, CSNK2A2, PPP2R3B,
EXOSC8, FLJ37201, MIR4712, KIF2A, ZNF681, ATP6V1E2, LOC100289495, SNORA69, ZHX2, IFT57, ABRAXAS1, REXO2, STK17B, SNORA29, PPP1R2, RPS15A, ELP6, N4BP2L2-IT2, SPATA24, RAD51B, LAPTM5, SHLD2, CNNM3-DT, UBR7, NRL,
IRAK1BP1, LINC00324, LIN54, PAXIP1-DT, PPP2R5C, MAP4K2, SMIM14, PAN3, FOXD2-AS1, PRDM2, TMEM60, LOC100129033, MIR3917, QTMAN, MRPS27, LOC283693, MIR600HG, PLCG2, ZNF726, PTCD3, TOB1-AS1, LOC100132352, UBE3D, RAP1GDS1, GABPB1-IT1,
RPL6, QRSL1, TBC1D10C, SRSF10, LOC100287015, ANP32E, FAM76A, TZMP1, SLC25A15, ZNF266, SHLD1, RPL13AP5, CASTOR3P, RPA1, ZNF512, UIMC1, ZBTB48, ZNF394, LOC100129148, PARP11, ZNF655, KATNAL2, ZNF763, CLEC2D, MIR7-1,
LOC100128164, SLC2A5, VAMP1, SAXO2, FAM107B, ORC6, PANK1, KDM4C, CDK14, KRIT1, DANCR, SYCE2, N4BP3, ZCCHC10, LOC100287497, NFATC1, HAGHL, CEPT1, STAG3, LOC730257, NUDT21, PAIP2, NLRC3, ZNF511, QARS,
RBM33, TSGA10, EEF1A1, SH2D3C, ANKRD46, RFC1, LRRC37BP1, SEL1L3, LSM14A, GMEB1, SLIRP-OT1, CPSF3, KCNN3, EIF3L, RPS5, S1PR2, USP34, UHRF2, LOC100508408, CENPC, BCAS4, TIAL1, INTS10, SPRING1, ADA,
WIPF1, AASDH, MIR17HG, LINC-PINT, RBBP4, FGF7P3, HNRNPA1L2, FAM185A, HDIP1, BCL6, CAMKMT, ATP23, TSN, MBLAC2, LSM8, LARS1, LOC100288842, DHFR, ZNHIT3, DENND6A, ITGB3BP, SNORA75, LCK, CEBPZOS, CXCR5,
WAPL, C17orf75, SNORD1A, EIF3J-DT, SNORD59B, ALG6, ALDH6A1, SMDT1, KLHL12, ZSCAN32, SNORA50A, UBE2E1, DNAI7, EXOSC9, RTCA-AS1, CFL1P1, RAB3GAP1, PLK4, GMFG, CCNA2, CHMP7, TAF9, APBB2, ZKSCAN5, RPS9,
POLR3C, TATDN3, MX2, TRRAP, UBE2E2, KLRG1, RAPGEF5, MRPS31, RSL24D1, SCAI, ABI1, PTBP2, CAMLG, ARRDC3-AS1, SIRT5, COQ10A, FBXW4P1, SNORD21, ZNF581, LOC400927, MYBPC2, SNORD97, ELF2, MDM4, SHMT2,
GATAD2B, LOC286367, ZBTB44, GAS5, MAD2L1, PDIK1L, BTBD1, EIF2A, ZNF674-AS1, SNX29, ZXDA, RALGPS2, ANAPC1, STAG3L2, C4orf33, ZBTB3, RPL31, ZNF789, AMFR, CD37, ZNF596, ZNF808, KATNBL1P6, ING3, MYADML2,
GPER1, RPL15, PXK, CDC40, SEPHS1, INTS6-AS1, FBXO33, BCOR, EFCAB10, PLEKHA8, WDPCP, MTRFR, FBXO15, RIMS3, DEPDC5, ZNF253, ASNS, MEGF11, GATM, SNORA71E, NSUN5P1, QSOX2, SOS1-IT1, SLC39A9, POLE3,
LOC100652897, RIMKLB, IMP4, SUMO1P3, PPIH, REL, S100PBP, IQUB, LOC100506473, NIPSNAP3B, RPS13, TEX19, SLC9B2, PHGDH, MAPKAPK5-AS1, LOC100507557, BCL2L11, PAOX, RMI1, DMXL1, MIR4315-1, CFAP70, LACC1, TYW1B, TSLIG1,
CPSF4, IKBKE-AS1, EIF2AK3, LOC649330, MEX3C, DORIP1, AGTPBP1, HCG27, ZFAND4, H4C3, LUC7L2, FANCD2OS, ZNF738, DBI, RANGRF, SUZ12, CUL3, HMCES, RFX5, SAMTOR, CCDC66, STRBP, ARL5A, TRMT10A, LDB3,
FMO4, TDP1, RPL5, LRRC34, ORC1, ROCK1P1, TUBGCP5, MATR3, SNORD18A, DDX50, GLUD1, NUDT17, ZNF519, OLMALINC, SEC24B-AS1, BTN3A2, LOC100506248, GUSBP2, DCLRE1C, HNRNPCL1, ANAPC16, LOC389247, RPL41, MTRNR2L8, RAB33B,
TMEM143, C16orf86, KATNBL1, MTA3, TOP1P1, EIF3E, BIK, CBR4, FLJ41757, KMT2E-AS1, MCM6, RPS18, CCNT2-AS1, SDE2, ACAP1, SRSF6, COG2, YWHAEP1, GPBP1, COPS4, BORCS8-MEF2B, HECA, MEF2B, RPS8, PAPSS1,
MIR4707, LOC644961, NUF2, POT1, NEK1, ZNF33A, NGLY1, HMGB2, FANCA, MFNG, HDHD2, USP10, DRAM2, WEE1, C14orf93, EPS15, LOC100507670, CASD1, PAICS, RPS28, C4orf46, RP2, NRF1, ZMYM5, ZNF639,
LOC440600, PIK3AP1, STX7, MBD4, LOC202181, ATP6V0A2, DIMT1, NFATC3, METTL18, WDR48, INIP, CCDC191, METTL21A, LMBR1, SFXN1, XRCC4, STRN, LOC100506548, DUS4L, EIF2D, ZNF876P, USF3, ZNF675, LOC100147773, FP6628,
SS18L2, ATPAF2, ZC3H6, CREB1, MIR4751, PM20D2, CNOT2, CCNG1, PRDM12, CCDC117, CCNDBP1, ACACB, NOAZFP, DHTKD1, FXN, CDCA7L, SLC6A16, ZNF275, CUX1, SNRPG, SLC71A3P, SNORD81, SLC25A35, CCNI, RHOBTB2,
WDR41, LTA4H, SRI, ZNF430, ORAI2, AGBL3, CACYBP, NIF3L1, THUMPD3-AS1, MCCC1, NYNRIN, ANKRD13A, IKZF5, APTR, PTPN2, UBE2K, HAUS1, PPP5D1P, DLD, TTC32, RBMX, RPS27, CDC7, METTL15, ZNF138,
ARID4A, ZNF782, STYXL1, ZNF213-AS1, ARHGEF6, TLK1, ARHGAP19, NUP43, CYP2R1, PARN, MTO1, RRM2B, C22orf39, CETN3, SPDYA, LINC00471, MAN1A1, SNORA62, WASF1, RAPGEF6, ZSCAN16-AS1, ATF1, CNTRL, TAS2R14, TOMM20L,
GCA, KLHL15, TACC3, MDM2, KIAA1328, TAS2R68P, RIC1, RNGTT, SNORD45A, CDKL3, NT5C2, SMARCA5, APIP, CHEK2, RASGRP3, LOC341056, PRKAR2A-AS1, CTDSPL2, C10orf95, SINHCAF, SNORD14B, PUM2, ATXN7L1, SNORD10, DHRS12,
AMMECR1, CHEK1, NUS1, RASGRP1, TAF1L, SNRPD1, CCDC69, TPD52, SPCS3, SLC43A1, IFI16, HELQ, C6orf163, TASOR, ESD, RBM26-AS1, MTX3, TRAPPC6A, KANK3, RFX7, MTM1, CLASP2, MTHFD2L, REM2, SNORD24,
KBTBD8, STIM2, LOC100505549, FDFT1, SELENOF, C4orf36, SERINC4, PKD1L3, ARID3C, GKAP1, CHCHD7, ESCO1, SECISBP2, PTP4A2, CNOT8, PUS10, PDS5A, KIAA0586, SETD6, OMA1, KIAA0040, EIF4B, TP53TG1, LOC283887, TNFRSF10A-DT,
SNORA5B, ZNF174, POLQ, DUSP22, C1QL3, NCR3LG1, TTC5, FAM76B, SUMO2, RPIA, GNRHR2, ST6GAL1, PDE6D, LOC100505771, PAPOLG, DNA2, MTHFD1L, SGF29, THUMPD2, RNASEH1-DT, LOC100653247, ENTPD3-AS1, ST13, CDK8, DNAJC12,
NOA1, ZMYM2, LOC100506023, VCPKMT, SMG1, IRAK4, NIFK-AS1, UBE2J1, MTREX, SNORD52, SRSF7, CLUL1, PLAG1, SNORD62B, BRAF, CD83, TP53INP1, ZNF169, ING4, SLC35D1, LCP1, RFC3, TRAPPC2, LOC728743, RPS23,
CNOT10, P2RX5, DDX28, C15orf40, DTD2, ATP5MF, TAF4B, SCAF4, ATP5MF-PTCD1, MIR590, SNORD4A, BBOF1, ARL15, RPS24, LRP2BP, MED28, GINS3, SNORA4, RCC1, PPM1A, UVRAG, GAS5-AS1, ESR2, SMC5, CIMIP7,
SNORD94, RBM15, RPAP3, VPS35, CENPK, RPL17, LRCH1, CEP135, DIS3L, LOC100507460, SARNP, PRPSAP2, LOC256880, HVCN1, TBL1XR1, LOC100506922, LINC00539, GRK2, ANKRD16, SNORD59A, GEMIN7, LOC100506606, CD27, EEF1E1, ANKLE1,
CD79A, ARHGDIB, NHLRC4, CFAP418, MT-ATP6, TNFRSF13C, LOC100506538, CEP20, UCHL5, PIANP, NARF-IT1, LIPE, SLC25A23, NSUN6, PCGF5, MASP2, PNRC2, HNRNPA3, N4BP2L1, TUBGCP4, APPL1, TPT1, NDUFA5, AIP, SNORA73B,
WHAMMP1, ATF5, MIB1, FGD5, ZNF493, GSTZ1, PHF7, FLJ21408, DOK3, REV1, NDUFAF4, B3GAT2, NBR2, IREB2, BRCA1, RPS6, ACMSD, BET1, TERF2IP, N4BP2L2, CPAP, SMC3, HNRNPH3, COMMD2, MT-CO1,
HLA-DOB, CDC26, NUDT7, UCHL3, CDPF1, RPL18, CTC1, MIR1244-2, MIR4722, HACL1, CCDC146, CENPQ, LOC374443, TRIM27, USP1, MOB4, SLC4A9, ADO, TMEM256, SLC25A53, RAB40B, GABPB1-AS1, PDE6B, RPLP0, DRC3,
COPG2, STX18-AS1, PARP1, GPCPD1, MIR4639, DCP2, SUCLA2, NFYC-AS1, CATSPERE, ICE2, SYF2, MRPL16, IFNAR2, LINC00662, H2AZ1, LIPT2, HAUS4, BLM, LOC100293704, GIT2, CUL1, GNAZ, SEMA4A, TFB1M, CCDC138,
SYVN1, CUTC, HPRT1, EIF2S3, CAPZA1, BFSP2, NUP210, EXD3, COMMD8, BBS2, TNFAIP8, MLLT10, ZNF14, TLR9, KLHL24, TEFM, ZNF624, SIRT1, ZWILCH, LUZP6, MT-ATP8, CNPY4, PKIG, ZBTB49, ABHD3,
MTPN, BAZ2A, NFATC4, SPG11, CENPM, MYLK3, VPS50, SCOC-AS1, LOC100506844, IGBP1, GPATCH11, ARIH2, NATD1, SNORA5A, USP24, TMPO, SENP7, NAPSA, ZBED4, RBX1, LINC01126, RPSA, ASB14, PATL2, DRP2,
ZNF267, DSCC1, HESX1, JMJD1C, CRNDE, LIMD2, TRMT61B, RAD51C, ZCCHC8, PA2G4P4, RPL37A, ITPR2, DUT, MMS19, HAUS2, ELP4, RB1, COMMD6, ZBTB25, EML6, FBXW8, CRYBB2P1, FBXO10, STARD7-AS1, LOC642361,
ATG4C, LRRK1, ERH, RELB, LOC100287042, HLTF, KIRREL2, GDI2, ANP32A, ZNF57, LOC100507002, PPTC7, HLA-DMB, TAS2R19, H4C5, NDUFAF7, TIGD4, PCNP, LOC100289511, PMS2P5, SNORD36B, MT-TN, LOC642441, MAPRE2, RPL17-C18orf32,
ZBTB37, H2AC20, PMS2P3, PLXNC1, SNORA60, GTF3A, METTL25, TDRD3, CFAP73, ZFP90, HSD17B8, IMMP1L, ADAM1A, C5, SMG1P3, OSBPL11, SRP54-AS1, TCEANC, CDKN2AIP, RAB3IP, KIZ, MGC27345, NAIP, NLRC5, KHDRBS1,
CBFB, MAD1L1, KHNYN, CBLN3, PMS2, ANKRD44, CFAP97, UBE2I, FARS2, SCYL3, TMEM107, LOC257396, PPIA, ECT2L, DESI2, ZNF106, DR1, CBX5, RWDD3, GCSH, RMDN1, C2orf76, TXNDC16, TXNDC11, FABP6,
PMAIP1, TNKS2-DT, NUP58, AANAT, FAM216A, LRRC28, WDR88, RMP64, RNF138P1, TIGD1, ISG20, CCZ1, C3orf49, TMEM170B, MTFR2, ANKRD49, MEIG1, LRRC40, ZGRF1, RPL4, EP400P1, UXT-AS1, GABARAPL2, UBE2D2, ALOX12B,
AIMP1, ANP32CP, RPL7A, NRIP2, ANAPC4, TMEM135, SCIMP, TBC1D5, GTSE1-DT, DEPTOR, CCT8, NEIL1, SNHG29, KIAA1143, PIK3CA, MCM3AP-AS1, PPP1R8, TSLIG3B, GLCCI1, IL16, SRP14-DT, LINC00852, RABEP1, SNORD26, RNF32,
MT-ND4L, UXT, MSI2, STMN1, BUB3, KPNA5, GPD1L, RALBP1, ZNF137P, ACBD6, COPS2, DNAJB7, SMIM20, MED4, SCARNA13, SNORD45B, CSTF3, HNRNPA1, KRABD5, SEC14L1, BARD1, DLEU2L, LOC100506083, PROSER1, RITA1,
ARL6IP6, MIR922, SEPTIN1, ARHGAP19-SLIT1, PHKB, SLC25A19, ZNF92, RBL1, CEP63, LOC100270804, BUD31, NPIPB4, MRPS18C, SEPTIN6, USP30-AS1, PDP2, TTF2, NREP, GEMIN2P2, POGZ, POLR2M, RSBN1, FAM78A, ACSBG1, LIG4,
CHD1L, LOC100507250, IMMT, MAP2K5, STAC3, TMEM183BP, CRBN, SYNE1, RFESD, ZC3H12B, SCARNA2, SH3BGRL, CCDC28B, RNF122, MMS22L, POU2F2, CS, YWHAG, STK40, METAP2, ZBED5-AS1, INE1, MRE11, LOC100507462, LOC441242,
RAD51-AS1, SASS6, RAB30-DT, ZNF22-AS1, SNORA9, NFYC, TTC28-AS1, RPL11, PPM1E, DNAH11, PDHB, NOL9, MCEE, OGG1, TCP11L2, SNHG10, CWC27, RPL13A, VPS13C, EID2B, NKAPD1, SERPINE3, SLC7A6OS, LYN, TMEM18,
RASA2, LONRF1, MIR4680, LRRC39, KPNA3, C2orf81, DNAJC28, LAMB2P1, SIGLEC10, METTL23, TIMELESS, LOC100130428, GCSHP3, ZRANB2-AS1, TESK2, ZNF18, H3-3A, MTF2, IDI1, UBA2, IKZF2, COX15, DNMT1, POLR1HASP, NUFIP1,
RFC2, RPL10A, SNORD58B, RPS7, BEND3, SNORD25, SERHL2, MBNL3, KGD4, FCHSD2, HCST, UNG, PPHLN1, RBM8A, THOC7, ACTR10, LEAP2, TBX10, RNF5P1, SCARNA10, NKAPP1, LOC100506127, DENND4A, RNF138, EEF1B2,
THSD1P1, ZNF286B, NRSN2-AS1, ZNF836, DOCK11, ZSCAN25, LOC100652972, ZNF100, CPNE5, PSIP1, SNTB1, AP1AR, GPR75-ASB3, LOC400590, NACA2, RBM38, LINC01004, BLMH, CARD8-AS1, CCDC121, SLC15A2, BRI3BP, CARMIL2, MEF2A, LOC100130219,
KDM2B, UPRT, GMNN, GPT2, CDK19, SWAP70, LINC00294, RPS3A, CCT6A3P, RBM17, POLR3GL, FBXO48, ZNF862, SP4, SAXO6, DNM1P35, SNRPE, SMC6, NSMCE1, LOC100289230, PPA1, RPL3, JAZF1, PDSS2, BRWD1,
MT-TC, FBXO11, LOC100505942, SNORD44, OSER1-DT, TRNAU1AP, FAM204A, NBPF8, CLGN, LINC01144, RPS6KB1, CD74, LIAS, FAM117A, KLLN, GLI1, RPL22, PCBP1-AS1, R3HCC1L, TBC1D7, RHBDD1, SNORA56, RPS20, CTPS2, SPC25,
AKAP13, SMG7, RELL1, FBH1, YPEL1, SLC60A1, ID3, ABCB7, MYB, RPAIN, MIPEPP3, ATP6V0E2-AS1, YPEL5, TMEM116, C12orf60, C1orf54, COG6, LRIG1, USP13, CIAO3, LRRFIP1, VMA22, TERT, PRKRA, ZNF143,
SRSF3, ARNT, TAF7, YARS1, EIF3F, FLVCR1-DT, MIS12, LOC143188, ACAA2, WTAP, CLDN20, PGGT1B, POU2F1, TPI1P2, SLC25A36, MCMBP, SNORD58A, MT-TT, MT-TA, LOC283588, DNAJC19, TFAP4, SNORD36C, PAXIP1-AS2, HNRNPR,
CHURC1, ELAC1, ATP5PB, SNUPN, USP45, PHF10, LINC00663, TSC1, IKBKE, TENT2, MT-TY, ETFDH, SERBP1, PHTF2, SCLT1, SNORD22, HMGA1P8, SH2B2, FOXN2, NSL1, RINT1, PEX11B, BBIP1, SCARNA17, GRK3,
IAH1, ERN1, EEF2K, PNPLA8, HINT3, ACTR6, SLC2A1-DT, LNX2, MDH1, LOC100129924, CCT6B, LOC100507316, DCAF13P3, GMCL1, SLC4A5, CCDC88C, R3HDM1, DIAPH3, FOXP1, STARD4-AS1, ASB3, MSH2, ZC3H8, BRCA2, DET1,
SNORD31, LOC100507258, DNAJC8, ASF1A, ATP5MG, LINC00957, GFI1, ERCC8, MYLIP, CSK, MEF2D, GPALPP1, LOC100506276, CDNF
